Arl14epl
Mus musculus, miEAA, miRTarBase mature

microRNAs (9):
mmu-miR-329-3p, mmu-miR-362-3p, mmu-miR-466m-3p, mmu-miR-466f-3p, mmu-miR-3572-3p, mmu-miR-466q, mmu-miR-466i-3p, mmu-miR-466o-3p, mmu-miR-1912-3p
